Set: Anaplastic carcinoma
Species: Homo sapiens
Database: Enrichr library DisGeNET
Set type: genes associated with a disease
Resource: https://www.disgenet.org

Genes (203):
ABCB1, ACKR3, ACSL1, ACTB, ACTG1, ACTN4, ADCY5, ADGRE5, ALCAM, ALK, ANGPTL4, ANXA1, ANXA4, AQP1, ASAH1, ATP5IF1, ATP7B, BASP1, BCL2, BCL2L1, BRAF, BRCA1, CAPZB, CASK, CCDC6,
CCND1, CCNH, CDC42, CDH1, CDK4, CDS1, CNN3, COL5A1, CORO1A, CSF2, CSF3, CSN2, CSN3, CYP19A1, DBI, DES, DNMT1, DNMT3B, DUSP6, EEF1A1, EFEMP1, EGFR, EIF5A, ENO1, EPCAM,
EPHX1, ERBB2, ESR1, ESR2, ETS1, EZR, F9, FABP4, FHIT, FN1, FOSL1, FURIN, G0S2, GATA3, GATM, GDA, GGT1, GLYCAM1, GNAI2, GPLD1, GSS, GSTP1, GSTT1, H3-3B, HBA1,
HIF1A, HNRNPA1, HRAS, ID3, ID4, IL6ST, INSIG1, KITLG, KRAS, KRT5, KRT71, KYAT1, LGALS3, LGALS7, LIN7A, LPL, LSR, LY96, MDH2, MERTK, MET, MGP, MIF, MPZL1, MRC2,
MRO, MSN, MT-CO1, MYC, NCOA4, NDN, NKX2-1, NME1, NSMF, NUPR1, OXT, PADI4, PDGFA, PEBP1, PGAM1, PGR, PHB1, PIK3R1, PKM, PLAUR, PLK2, PPARA, PPARG, PRDX2, PRLR,
PSMA4, PSME1, PTBP1, PTCH1, PTCH2, PTEN, PTGS1, PTGS2, PTN, RAN, RAP1A, RASA1, RASGRF2, RB1, RBP1, RBP4, RCN1, RET, RHOA, RPL3, RPL6, RPS14, S100A4, S100A6, S1PR1,
SCARB1, SCD, SCLC1, SELENOP, SGK1, SLC12A2, SLC25A10, SLC5A5, SLC5A8, SNCG, SNRPD3, SOD2, SOX9, SPINT2, SRF, SRSF2, STAT3, STAT5A, STMN1, TAS2R38, TERT, TF, TG, TGFB1, TGFBR2,
THRSP, TIE1, TKT, TLE4, TLR4, TMEM37, TMSB10, TNC, TNFSF10, TP53, TP53I3, TP63, TPM3, TRPS1, TSC22D1, TSHR, TTF1, TUBB2B, TYMP, UBE2C, UBE2I, UCP2, URI1, VAMP8, VEGFA,
VHL, XDH, YWHAZ
